Organism: Escherichia coli K-12
Source: Gene Ontology annotations
Aspect: molecular function
Evidence codes: IBA biological aspect of ancestor; IDA direct assay; IMP mutant phenotype

Genes annotated directly (2):
- adeP (adenine:H(+) symporter): enables, IMP PMID:24214977; IDA PMID:413544; IBA
- adeQ: enables, IMP PMID:24214977; IBA

GO term: adenine transmembrane transporter activity
Enables the transfer of adenine, 6-aminopurine, from one side of a membrane to the other.
Identifier: GO:0015207
Parent terms: is a purine nucleobase transmembrane transporter activity
